# Alveolar capillary dysplasia

Organism: Homo sapiens
Source: Enrichr library Rare Diseases AutoRIF Gene Lists
Set type: genes associated with a disease
Resource: https://amp.pharm.mssm.edu/geneshot/

Genes (77):
ZCCHC14, SFTPB, HIF1A, GATA3, MAL, EDNRB, CFC1, CAVIN3, CTCF, SFTPC, ACD, GRINA, PDGFB, MTHFSD, FGFR2, HRAS, FOXC2, FGFR1, ESRP1, NRP1, PTEN, COL18A1, CD34, SOX11, ANKRD11,
IL1B, MAP1LC3B, BMPR2, ADM, EIF2AK4, MSC, IRF8, ESM1, VEGFA, MATN2, VHL, RASL11B, REN, FOXF1, PLAT, GHR, STRA6, FLT1, MARCO, TBX4, FGF9, SHH, COL15A1, ACVRL1, APCS,
LOX, SLIT2, WLS, NF1, SIRPA, YY1, KIT, MVP, GLI2, IGFBP3, MALL, ABCA3, CD68, CEBPB, KLF2, MOK, NOS3, TTF1, LEFTY1, COL6A2, FBXO31, ZIC3, NKX2-5, FSCN1, PECAM1,
ESR1, FOXL1
